NOS1
Homo sapiens, miEAA, NPInter mature

microRNAs (3):
hsa-miR-34c-5p, hsa-miR-708-3p, hsa-miR-31-5p
